Organism: Homo sapiens
Source: Enrichr library PFOCR Pathways 2023
Set type: genes read from a pathway figure of a published paper
Resource: https://pfocr.wikipathways.org/

Genes (15):
ABCG2, BAX, CDC25C, CDC27, CXCR4, EGFR, EGR1, ERCC1, GLI1, ICAM1, MTOR, PTCH1, SHH, STAT3, VEGFA

Set: PMC5078657 F2
Study: PMC5078657
